Relations of Homo sapiens ANKRA2 in curated interaction databases, through Pathway Commons

ANKRA2 interacts with ABL1 (BioGRID) [PMID 22649097]; AHRR (BioGRID) [PMID 17949687]; APP (BioGRID) [PMID 21832049]; C16orf46 (IntAct) [PMID 35044719]; CCAR2 (IntAct/BioGRID) [PMID 25752541]; CCDC8 (IntAct/BioGRID) [PMID 25752541]; CDK4 (IntAct/BioGRID) [PMID 25752541]; CDKN2A (IntAct/BioGRID) [PMID 27229929]; CTSB (IntAct) [PMID 17369355]; CTSD (IntAct) [PMID 17369355]; CUL7 (IntAct/BioGRID) [PMID 25752541]; DAB2 (IntAct) [PMID 10769163]; FAM83B (IntAct/BioGRID) [PMID 25752541]; GTF3C5 (IntAct/BioGRID) [PMID 25752541]; HDAC3 (BioGRID) [PMID 22649097]; HDAC4 (IntAct/BioGRID/HPRD) [PMID 15964851, 22649097, 25416956, 25752541]; HDAC5 (IntAct/BioGRID/HPRD) [PMID 15964851, 22649097, 25752541, 35044719]; HDAC9 (IntAct/BioGRID) [PMID 15964851, 35044719]; HNF4A (BIND) [PMID 14988562]; HUWE1 (IntAct/BioGRID) [PMID 25752541]; LMNA (IntAct/BioGRID) [PMID 25752541]; LMNB2 (IntAct/BioGRID) [PMID 25752541]; LRP2 (BioGRID/HPRD) [PMID 11095640, 22649097]; MPL (BioGRID) [PMID 22649097]; MTCL2 (IntAct/BioGRID) [PMID 25752541].
ANKRA2 interacts with NEK6 (BioGRID) [PMID 20873783]; OBSL1 (IntAct/BioGRID) [PMID 25752541]; PDE3B (BioGRID) [PMID 22649097]; PHB2 (IntAct/BioGRID) [PMID 25752541]; PRDX2 (IntAct/BioGRID) [PMID 25752541]; RFX5 (IntAct/BioGRID) [PMID 22649097, 25752541, 28514442, 33961781]; RFX7 (IntAct/BioGRID) [PMID 25752541, 31864703]; RFXAP (IntAct/BioGRID) [PMID 25752541]; RINL (IntAct) [PMID 35044719]; RTL9 (IntAct) [PMID 35044719]; SAMD4A (IntAct/BioGRID) [PMID 32296183]; SLC16A11 (IntAct) [PMID 28666119]; TRIM28 (IntAct/BioGRID) [PMID 25752541]; TSHZ3 (IntAct/BioGRID) [PMID 32296183]; ZNF362 (IntAct) [PMID 35044719]; ZNF462 (IntAct/BioGRID) [PMID 25752541].
ANKRA2 is in a complex with CCDC8 (CORUM) [PMID 25752541]; CUL7 (CORUM) [PMID 25752541]; OBSL1 (CORUM) [PMID 25752541].